Organism: Rattus norvegicus
Source: Rat Genome Database disease ontology annotations
Evidence codes: ISO sequence orthology; ISS sequence or structural similarity

Genes annotated directly (1):
- Myo6 (myosin VI): ISO from OMIM; ISO from ClinVar PMID:12687499; ISS from MouseDO

Disease: autosomal dominant nonsyndromic deafness 22
An autosomal dominant nonsyndromic deafness that is characterized by postlingual onset with high frequency progressive hearing loss and has material basis in mutation in the MYO6 gene on chromosome 6q14.
Identifier: DOID:0110552
Synonyms: autosomal dominant deafness 22; AUTOSOMAL DOMINANT NONSYNDROMIC HEARING LOSS 22; deafness, autosomal dominant nonsyndromic sensorineural 22; DFNA 22; DFNA22
Parent terms: is a autosomal dominant nonsyndromic deafness; is a familial hypertrophic cardiomyopathy
